Transcription factor: DMTF1 (cyclin D binding myb like transcription factor 1)
Species: Homo sapiens
Database: ChEA3 tissue library, prostate
Content: genes co-expressed with the factor in samples of this tissue

Co-expressed genes (300):
BRAF, SECISBP2, PNISR, UBN2, NKTR, N4BP2L2, SHPRH, WDR27, SOS1, CEP95, ATXN7, BLTP1, GSAP, USP34, ZNF292, TET2, AHI1, ZKSCAN8, ZNF224, MPDZ, NIPBL, HNRNPH1, MYO9A, PHC3, ANKRD36,
INO80D, PCM1, RGPD6, BAZ2B, ABI2, CFLAR, ZNF117, RBM33, WSB1, SLMAP, DDX17, LRRTM2, PLAGL1, RUFY3, REL, ABCA5, SMG1, ZNF767P, RP11-274B21.1, HOOK3, REV3L, LUC7L2, LPP, ARID1B, NFIB,
GPATCH2L, CHD9, COA1, RORA, ANKRD12, CPLANE1, UTY, SETX, SETD2, BOD1L1, RIMKLB, USP53, OGT, KMT2E, INTS6, CARINH, BRWD3, GOLGB1, CHD2, EFCAB13, DOP1A, TTC14, ZNF83, EFHC1, ALPK1,
ZMAT1, LRRN3, SMAD2, LRCH3, CFAP44, BRWD1, RICTOR, MBD5, ELF2, ZNF493, B4GALNT2, CREBRF, CLK4, CENPC, SLC25A27, ATXN1, PLEKHA5, KANSL1L, ZBTB20, ZNF407, PARP8, AC024560.3, AC092881.1, FNTA, NR2C2,
CC2D2A, NPHP3, NPIPB4, ITGA1, AFDN, MDM4, HLA-DQA1, GPM6B, SLF2, ZNF814, FER, TSHZ2, COG5, KMT2A, SPDYE16, PHACTR2, IL6ST, CRYBG3, MON2, CCSER1, SYTL4, ASH1L, TIGD1, WDR19, THADA,
GOLGA4, ZNF562, ZNF655, RALGAPA1, RGPD5, AFF1, GOLGA2P5, CLEC2D, TVP23C, BPTF, TAS2R30, KDM4C, RP11-437B10.1, ZNF37BP, POU5F2, APOL6, ARL17B, FNBP4, UACA, LRRC37A3, KMT2C, XRN1, CCT6A3P, GCC2, LRP2BP,
RBM39, TBCK, ATAD2B, DOCK5, AC073333.1, ZNF587B, ZNF621, REV1, AASS, ATXN3, VPS13C, BRD10, KDM7A, PRSS48, ATM, CCDC66, SMAD4, TIAM2, RBM26, ALMS1, VMP1, ZNF841, ENOSF1, PHF3, ZSCAN30,
SMARCA2, POLR2J3, ANKRD36B, MTMR10, SMG1P1, NOPCHAP1, ZNF507, ZNF33A, HACD4, FAM133B, ZNF333, TCF4, TAB3, NFAT5, NPIPB5, LHFPL5, AKAP9, MPV17L, CHD1, PLA2R1, ZDHHC21, PPP1R9A, TACC1, PAPPA, ATXN2,
ALG13, TXLNGY, UHRF2, GK5, ZNF451, HERC2P9, NHLRC2, STX7, TRIM38, ARIH1, TNRC6B, SENP6, GOLGA8N, ZNF782, MKLN1, STAG3, SLC22A5, XAF1, VPS36, FRYL, CHD7, RGPD8, DDHD1, KANSL1, CARD8,
ERV3-1, CCDC125, CNOT4, ZNF226, ENTPD4, RP11-33B1.1, RP11-124L9.2, ZNF638, PDE7A, LRRC4, SPDYA, NSUN5P1, LRCH1, SORBS2, UTRN, HSPD1P11, RBFOX2, FAM241A, KIAA0825, MACF1, CBLB, NOTCH2NLA, TRIM13, AGO3, TSC1,
BIRC6, RC3H1, ERVW-1, AKR1B15, RAB3IP, FGF13, DMD, ATP9B, RP11-393I2.2, LATS1, INTU, ZNF483, CLMN, PREX2, SP100, RASGEF1B, ZNF662, ETF1P2, SMG1P3, DDX3P1, CCDC144BP, AKAP19, GNAQ, ZNF587, CD302,
RP11-226E21.4, GPRASP1, ADAM22, SHOC1, DPY19L3, AAK1, PTAR1, RP11-188C12.2, PDE5A, NFX1, FAM120B, ZNF26, RP11-288H12.3, RASA2, FRK, RAPGEF2, ZNF141, PBX1, ATF7IP, MAML2, NSD3, SYNE1, CNOT2, FBXL20, FBXO32
